GO term: diadenosine pentaphosphate catabolic process
Species: Candidozyma auris
Database: Gene Ontology annotations
Description: The chemical reactions and pathways resulting in the breakdown of diadenosine pentaphosphate.
Identifier: GO:1901907
Synonyms: diadenosine pentaphosphate catabolism; diadenosyl pentaphosphate breakdown; diadenosyl pentaphosphate catabolic process; diadenosyl pentaphosphate catabolism; diadenosyl pentaphosphate degradation
Parent terms: is a diadenosine polyphosphate catabolic process
Aspect: biological process
Evidence codes: IEA electronic annotation

Genes annotated directly (1):
- B9J08_002554: acts upstream of or within, IEA
